# Dicumarol

Organism: Homo sapiens
Source: Harmonizome dataset CTD Gene-Chemical Interactions
Set type: chemical
Association: gene-chemical associations by manual literature curation
Measurement: association by literature curation

Genes (26):
ALB, CASP3, CAT, CD86, CDKN1A, CEBPA, CYCS, CYP2E1, HSPA5, IGF1, IL1B, JUN, MAPK1, MAPK10, MAPK3, MAPK8, MMP9, NFKB1, NQO1, RB1, RB1CC1, RELA, SOD2, TNF, TP53,
TRAF2

Link: http://ctdbase.org/detail.go?type=chem&acc=D001728
